Gene set: Color Blindness, Red-Green
Species: Homo sapiens
Database: Enrichr library DisGeNET
Set type: genes associated with a disease
Resource: https://www.disgenet.org

Genes (9):
ACO2, ATF6, GNAT2, IGHE, NR2E3, OPA1, OPN1MW, PDE6H, TEX28
